microRNA set: positive regulation of receptor recycling (GO:0001921)
Species: Mus musculus
Database: miEAA, GO Annotations indirect mature

microRNAs (39):
mmu-miR-10a-5p, mmu-miR-10b-5p, mmu-miR-1195, mmu-miR-124-3p, mmu-miR-17-5p, mmu-miR-181a-5p, mmu-miR-190a-5p, mmu-miR-1958, mmu-miR-21a-3p, mmu-miR-223-3p, mmu-miR-24-3p, mmu-miR-26a-5p, mmu-miR-290a-5p, mmu-miR-292a-5p, mmu-miR-298-5p, mmu-miR-29a-3p, mmu-miR-29b-3p, mmu-miR-29c-3p, mmu-miR-3089-5p, mmu-miR-3093-5p, mmu-miR-30e-5p, mmu-miR-3102-3p, mmu-miR-324-3p, mmu-miR-339-3p, mmu-miR-339-5p,
mmu-miR-340-5p, mmu-miR-466d-5p, mmu-miR-466i-5p, mmu-miR-466k, mmu-miR-466l-5p, mmu-miR-5101, mmu-miR-5135, mmu-miR-665-3p, mmu-miR-709, mmu-miR-758-3p, mmu-miR-7a-1-3p, mmu-miR-7a-2-3p, mmu-miR-804, mmu-miR-9-5p
